GSC (goosecoid homeobox)
Homo sapiens, TFLink, small- and large-scale evidence

Targets (1):
- GSC2 (goosecoid homeobox 2)
